microRNA set: regulation of T cell proliferation
Species: Homo sapiens
Database: miEAA, miRPathDB GO Biological process mature

microRNAs (5):
hsa-miR-146a-5p, hsa-miR-21-5p, hsa-miR-324-3p, hsa-miR-34a-5p, hsa-miR-34b-5p
